Organism: Homo sapiens
Source: MSigDB 2026.2.Hs, KEGG MEDICUS pathways

Members (9):
CXCL12, PLCG2, PLCB2, PLCB3, GNAQ, PLCB4, PLCG1, PLCB1, CXCR4

Gene list: KEGG_MEDICUS_REFERENCE_CXCR4_GNAQ_PLCB_G_SIGNALING_PATHWAY
Pathway Definition from KEGG: CXCL12 -> CXCR4 -> GNAQ -> (PLCB,PLCG). CXCR4-GNAQ-PLCB/G signaling pathway. Pathway ID: N01765. Pathway type: Reference. Pathway class: nt06533 Chemokine signaling.
Exact source: N01765
